GO term: cytosolic ribosome
Species: Sus scrofa
Database: Gene Ontology annotations
Description: A ribosome located in the cytosol.
Identifier: GO:0022626
Parent terms: is a ribosome; part of cytosol
Child terms with annotated genes: cytosolic large ribosomal subunit (111); cytosolic small ribosomal subunit (79)
Aspect: cellular component
Evidence codes: IBA biological aspect of ancestor; IEA electronic annotation; ISS sequence or structural similarity

Genes annotated directly (7):
- RPS27A (ribosomal protein S27a): is active in, IBA | part of, IEA
- APOD (apolipoprotein D): located in, ISS
- ISG15 (ISG15 ubiquitin like modifier): is active in, IBA
- UBA52 (ubiquitin A-52 residue ribosomal protein fusion product 1): is active in, IBA | part of, IEA
- PELO (pelota mRNA surveillance and ribosome rescue factor): is active in, IBA; IEA
- A0A5G2QQZ4: is active in, IBA
- UBC (ubiquitin C): is active in, IBA

Genes annotated directly: located in, IEA (31):
A0A4X1TC40, RPS19, A0A8W4F7J1, A0A286ZLG7, RPS15, RPS16, RPS26, A0A8W4FP38, A0A286ZWW9, RPL17, A0A8W4F9X9, A0A287AZ41, A0A286ZI20, A0A287AWW2, A0A4X1TRA8, RPS5, RPS29, RPS17, RPS25, A0A5G2QAN6, RPS23, RPS28, A0A286ZLV4, A0A287BKV8, A0A8W4FJS7,
I3LMI4, RPL26, F1SMQ1, RPS3, F1S4M2, A0A8D0MS13

Genes annotated directly: part of, IEA (21):
- RPL18 (ribosomal protein L18)
- RPL21 (ribosomal protein L21)
- RPL22 (ribosomal protein L22)
- RPL23 (ribosomal protein L23)
- RPL23A (ribosomal protein L23a)
- RPL27 (ribosomal protein L27)
- RPL28 (ribosomal protein L28)
- RPL32 (ribosomal protein L32)
- RPL35A (ribosomal protein L35a)
- RPL37 (ribosomal protein L37)
- RPL37A (ribosomal protein L37a)
- RPL38 (ribosomal protein L38)
- RPL6 (ribosomal protein L6)
- RPL7 (ribosomal protein L7)
- RPLP0 (ribosomal protein lateral stalk subunit P0)
- RPS13 (ribosomal protein S13)
- RPS14 (ribosomal protein S14)
- RPS15A (ribosomal protein S15a)
- RPS3A (ribosomal protein S3A)
- RPS4X (ribosomal protein S4 X-linked)
- RPS9 (ribosomal protein S9)

Genes annotated directly: is active in, IEA (16):
HBS1L, RPL3, GSPT1, RNF14, RNF10, ASCC3, RIOK3, ETF1, GCN1, ASCC2, USP10, EEF1A1, NEMF, LTN1, ABCE1, RNF25

Genes annotated directly: located in, IEA | part of, IEA (6):
- RPS10 (ribosomal protein S10)
- RPS11 (ribosomal protein S11)
- RPS18 (ribosomal protein S18)
- RPS20 (ribosomal protein S20)
- RPS21 (ribosomal protein S21)
- RPS8 (ribosomal protein S8)

Further genes annotated to more specific terms (131):
- A0A8W4FQJ6
- A0A287AZ95
- A0A8W4FKY3
- A0A287AF12
- A0A286ZJ84
- A0A8W4FMI9
- A0A287BHR5
- A0A8W4F6T5
- A0A287A0X9
- A0A8W4F8C7
- A0A8W4FGN7
- A0A8W4FCJ8
- RPL15 (ribosomal protein L15)
- A0A8W4FLW0
- A0A8W4FMK5
- RPL39 (ribosomal protein L39)
- A0A8W4FR24
- FAU (FAU ubiquitin like and ribosomal protein S30 fusion)
- A0A287A3F6
- LOC110262272 (small ribosomal subunit protein eS27 pseudogene)
- I3LBH4
- A0A8W4F774
- A0A8W4FKQ6
- RPLP1 (ribosomal protein lateral stalk subunit P1)
- RPL8 (ribosomal protein L8)
- RPSA (ribosomal protein SA)
- RPS27 (ribosomal protein S27)
- A0A287BAK0
- A0A8W4F7D1
- A0A287AW71
- A0A8W4FIH6
- RPL29 (ribosomal protein L29)
- LOC110261249 (ubiquitin-like FUBI-ribosomal protein eS30 fusion protein)
- A0A8W4FFU5
- A0A8W4FNS9
- RPL19 (ribosomal protein L19)
- RPL30 (ribosomal protein L30)
- A0A4X1U758
- A0A4X1VT12
- A0A287B153
- A0A287ARH8
- A0A8W4FH69
- RPL36AL (ribosomal protein L36a like)
- A0A287BRW3
- A0A5G2QHB8
- RPL7L1 (ribosomal protein L7 like 1)
- RPL10L (ribosomal protein L10 like)
- A0A8W4FKH5
- F1SLI2
- A0A8W4FHC3
- A0A286ZZT1
- A0A287B0X4
- A0A8W4FB12
- F1SB47
- RPL36A (ribosomal protein L36a)
- RPS7 (ribosomal protein S7)
- F1SBK3
- F1RGC0
- DDX3X (DEAD-box helicase 3 X-linked)
- LOC100155659 (large ribosomal subunit protein eL42-like)
- A0A5G2QST0
- A0A8W4FIN6
- RPL13A (ribosomal protein L13a)
- A0A8W4FJH4
- A0A287BRE8
- A0A8W4FP36
- RPL10A (ribosomal protein L10a)
- A0A287A0Y8
- A0A8W4F8S1
- A0A8D1WB16
- F1SRB7
- F1S2I6
- RPL14 (ribosomal protein L14)
- A0A286ZN03
- A0A8W4FEC2
- RPL7A (ribosomal protein L7a)
- A0A5G2QBT0
- RPLP2 (ribosomal protein lateral stalk subunit P2)
- LOC100525613 (small ribosomal subunit protein eS27 pseudogene)
- F1RNZ2
- A0A8W4FLJ0
- RPL11 (ribosomal protein L11)
- A0A287B8F8
- RPS12 (ribosomal protein S12)
- A0A8W4FF16
- LOC100739087 (60S ribosomal protein L14-like)
- RPL36 (ribosomal protein L36)
- A0A287BLX7
- A0A287BCR5
- ZCCHC17 (zinc finger CCHC-type containing 17)
- A0A8W4F9H8
- RPS2 (ribosomal protein S2)
- RPL13 (ribosomal protein L13)
- A0A5G2QVN8
- A0A8D0VK21
- LOC102163847 (large ribosomal subunit protein eL42-like)
- A0A8W4FRB4
- A0A8D1HCE4
- A0A287ATQ7
- A0A8W4FP10
- A0A8W4FF74
- RPL18A (ribosomal protein L18a)
- A0A8W4FLX1
- RPS27L (ribosomal protein S27 like)
- F1SNB6
- LOC100514137 (small ribosomal subunit protein uS8-like)
- A0A8W4F8X4
- A0A8W4FH30
- RPS24 (ribosomal protein S24)
- A0A287AQP3
- RPL5 (ribosomal protein L5)
- A0A8W4FJT2
- F2Z522
- A0A286ZYG1
- I3L8K3
- RPS6 (ribosomal protein S6)
- A0A8W4FL31
- RPL35 (ribosomal protein L35)
- A0A8W4FNU7
- RPL34 (ribosomal protein L34)
- A0A287B539
- RPL3L (ribosomal protein L3 like)
- A0A8W4FKD0
- RPL10 (ribosomal protein L10)
- A0A287BPV7
- A0A8W4FAV9
- RPL26L1 (ribosomal protein L26 like 1)
- A0A287BM12
- RPL31 (ribosomal protein L31)
- A0A8W4F8G1
- RPL12 (ribosomal protein L12)
